diadenosine polyphosphate catabolic process (GO:0015961)
Homo sapiens, miEAA, GO Annotations indirect mature

microRNAs (184):
hsa-miR-100-3p hsa-miR-106a-5p hsa-miR-106b-5p hsa-miR-1179 hsa-miR-1180-5p hsa-miR-122-5p hsa-miR-1224-3p hsa-miR-1233-5p hsa-miR-1253 hsa-miR-1267 hsa-miR-1279 hsa-miR-129-5p hsa-miR-1295b-5p hsa-miR-136-5p hsa-miR-143-3p hsa-miR-143-5p hsa-miR-150-5p hsa-miR-16-5p hsa-miR-17-5p hsa-miR-186-3p hsa-miR-1912-3p hsa-miR-192-5p hsa-miR-197-3p hsa-miR-200c-5p hsa-miR-203b-3p
hsa-miR-204-5p hsa-miR-20a-5p hsa-miR-20b-5p hsa-miR-211-5p hsa-miR-212-5p hsa-miR-215-5p hsa-miR-221-5p hsa-miR-302a-3p hsa-miR-302a-5p hsa-miR-302b-3p hsa-miR-302c-3p hsa-miR-302d-3p hsa-miR-302e hsa-miR-30c-1-3p hsa-miR-30c-2-3p hsa-miR-31-5p hsa-miR-3135b hsa-miR-3155a hsa-miR-3155b hsa-miR-3170 hsa-miR-3176 hsa-miR-329-3p hsa-miR-338-5p hsa-miR-34a-5p hsa-miR-34c-5p
hsa-miR-3616-3p hsa-miR-362-3p hsa-miR-3622b-5p hsa-miR-3652 hsa-miR-3664-5p hsa-miR-367-5p hsa-miR-371a-5p hsa-miR-371b-5p hsa-miR-372-3p hsa-miR-372-5p hsa-miR-373-3p hsa-miR-373-5p hsa-miR-3922-3p hsa-miR-3938 hsa-miR-3941 hsa-miR-4282 hsa-miR-4291 hsa-miR-4310 hsa-miR-4312 hsa-miR-4325 hsa-miR-4422 hsa-miR-4423-5p hsa-miR-4430 hsa-miR-4436b-3p hsa-miR-4456
hsa-miR-449a hsa-miR-449b-5p hsa-miR-4524a-3p hsa-miR-4534 hsa-miR-4632-5p hsa-miR-4639-3p hsa-miR-4653-3p hsa-miR-4659a-3p hsa-miR-4659b-3p hsa-miR-4699-5p hsa-miR-4708-5p hsa-miR-4714-5p hsa-miR-4753-3p hsa-miR-4755-5p hsa-miR-4757-5p hsa-miR-4768-5p hsa-miR-4770 hsa-miR-4786-5p hsa-miR-4797-5p hsa-miR-484 hsa-miR-493-5p hsa-miR-5006-3p hsa-miR-5007-3p hsa-miR-500b-3p hsa-miR-504-3p
hsa-miR-507 hsa-miR-5089-5p hsa-miR-512-3p hsa-miR-514a-5p hsa-miR-5190 hsa-miR-519d-3p hsa-miR-520a-3p hsa-miR-520b-3p hsa-miR-520c-3p hsa-miR-520d-3p hsa-miR-520e-3p hsa-miR-520g-3p hsa-miR-520h hsa-miR-526b-3p hsa-miR-526b-5p hsa-miR-541-3p hsa-miR-548e-5p hsa-miR-550a-3p hsa-miR-550b-3p hsa-miR-557 hsa-miR-5587-5p hsa-miR-5693 hsa-miR-5698 hsa-miR-603 hsa-miR-6088
hsa-miR-616-5p hsa-miR-617 hsa-miR-623 hsa-miR-633 hsa-miR-6499-3p hsa-miR-6501-5p hsa-miR-6505-3p hsa-miR-6513-3p hsa-miR-6514-5p hsa-miR-654-5p hsa-miR-6728-3p hsa-miR-6731-5p hsa-miR-6734-3p hsa-miR-6735-5p hsa-miR-6744-3p hsa-miR-6747-3p hsa-miR-6758-3p hsa-miR-6769a-5p hsa-miR-6769b-5p hsa-miR-6778-3p hsa-miR-6778-5p hsa-miR-6788-5p hsa-miR-6794-3p hsa-miR-6801-5p hsa-miR-6805-3p
hsa-miR-6809-3p hsa-miR-6828-3p hsa-miR-6832-3p hsa-miR-6832-5p hsa-miR-6833-3p hsa-miR-6835-3p hsa-miR-6855-5p hsa-miR-6871-5p hsa-miR-6873-5p hsa-miR-6875-3p hsa-miR-6878-3p hsa-miR-6878-5p hsa-miR-6879-5p hsa-miR-6890-5p hsa-miR-7106-3p hsa-miR-7114-3p hsa-miR-7157-5p hsa-miR-7158-3p hsa-miR-744-3p hsa-miR-766-3p hsa-miR-767-3p hsa-miR-7703 hsa-miR-7705 hsa-miR-7843-5p hsa-miR-7973
hsa-miR-8055 hsa-miR-8073 hsa-miR-8082 hsa-miR-8085 hsa-miR-8485 hsa-miR-9-3p hsa-miR-92a-2-5p hsa-miR-93-5p hsa-miR-9500
